Disease: Lui-Jee-Baron syndrome
Species: Homo sapiens
Database: GenCC gene-disease validity submissions
Identifier: MONDO:0957919

Genes (1):
- SPIN4 (spindlin family member 4): moderate (x-linked, PanelApp Australia) PMID:36927955
